GO term: immune response in nasopharyngeal-associated lymphoid tissue
Species: Macaca mulatta
Database: Gene Ontology annotations
Description: An immune response taking place in the nasopharyngeal-associated lymphoid tissue (NALT). NALT includes the tonsils and adenoids.
Identifier: GO:0002395
Synonyms: immune response in NALT
Parent terms: is a immune response in gut-associated lymphoid tissue
Aspect: biological process
Evidence codes: IBA biological aspect of ancestor; IEA electronic annotation

Genes annotated directly (1):
- BPIFA1 (BPI fold containing family A member 1): involved in, IBA; IEA
